Organism: Xenopus tropicalis
Source: Alliance of Genome Resources disease annotations
Evidence codes: IEA electronic annotation

Associated genes (2):
- itgb2 (integrin subunit beta 2): implicated via orthology, IEA based on ITGB2 (Hsa); IEA based on ITGB2 (Hsa), Itgb2 (Mmu)
- fermt3 (FERM domain containing kindlin 3): implicated via orthology, IEA based on FERMT3 (Hsa)

Disease: leukocyte adhesion deficiency 1
A leukocyte adhesion deficiency that has material basis in mutation of the ITGB2 gene on chromosome 21q22.3.
Identifier: DOID:0110910
Synonyms: LAD; LAD1; leukocyte adhesion deficiency type 1; leukocyte adhesion deficiency, type I; LFA1 immunodeficiency; lymphocyte function-associated antigen 1 immunodeficiency
Parent terms: is a leukocyte adhesion deficiency
